Organism: Homo sapiens
Source: DisGeNET, all sources
Class: Neoplastic Process

Score below 0.1, mostly text-mined (7):
- BAP1 (BRCA1 associated deubiquitinase 1)
- GNA11 (G protein subunit alpha 11)
- CCND1 (cyclin D1)
- KIT (KIT proto-oncogene, receptor tyrosine kinase)
- OGG1 (8-oxoguanine DNA glycosylase)
- RREB1 (ras responsive element binding protein 1)
- SF3B1 (splicing factor 3b subunit 1)

Disease: Malignant blue nevus of skin
UMLS: C0334447
